# Palmoplantar Hyperkeratosis with Squamous Cell Carcinoma of Skin and Sex Reversal

Organism: Homo sapiens
Source: Rat Genome Database disease ontology annotations
Evidence codes: EXP inferred from experiment; IAGP association of genotype and phenotype

Genes annotated directly (1):
- RSPO1 (R-spondin 1): EXP from CTD; IAGP from ClinVar; IAGP from OMIM; 2 more

Identifier: DOID:9001360
Synonyms: PALMOPLANTAR HYPERKERATOSIS WITH SQUAMOUS CELL CARCINOMA OF SKIN AND 46,XX SEX REVERSAL
Parent terms: is a 46,XX sex reversal; is a squamous cell carcinoma; is a palmoplantar keratosis; is a Skin Neoplasms
